Organism: Danio rerio
Source: ZFIN single-gene phenotypes, by affected structure or process
Aspect: biological process

Genes whose perturbation gives this phenotype (1):
- pparab (peroxisome proliferator-activated receptor alpha b): (increased occurrence) pparab<ecn4/ecn4> ZDB-PUB-200728-21

Phenotype: glucose catabolic process
The chemical reactions and pathways resulting in the breakdown of glucose, the aldohexose gluco-hexose.
Identifier: GO:0006007
Synonyms: glucose breakdown; glucose catabolism; glucose degradation
Parent terms: is a glucose metabolic process; is a hexose catabolic process
